# PMC10454035__F2

Organism: Homo sapiens
Source: Harmonizome dataset PFOCR Pathway Figure Associations 2024
Set type: pathway
Association: protein-pathway associations extracted from figures in published literature
Measurement: association by literature curation

Hedgehog (Hh) signaling pathway, normal and with Gorlin syndrome (Pathway Figure Optical Character Recognition, )

Genes (7):
PTCH1, GLI1, SMO, PTCH2, GLI3, SUFU, GLI2

Study: PMC10454035
Link: https://pfocr.wikipathways.org/figures/PMC10454035__F2.html
